Organism: Candida albicans SC5314
Source: Gene Ontology annotations
Aspect: molecular function
Evidence codes: IBA biological aspect of ancestor; IEA electronic annotation; IGI genetic interaction; ISS sequence or structural similarity

Genes annotated directly (2):
- TRP1: enables, IGI with CGSC:trpC, SGD:S000002414 PMID:7958943; IGI with SGD:S000002414 PMID:3900642; ISS PMID:7958943; IBA
- TRP3 (bifunctional anthranilate synthase/indole-3-glycerol-phosphate synthase): enables, IEA

GO term: phosphoribosylanthranilate isomerase activity
Catalysis of the reaction: N-(5-phospho-beta-D-ribosyl)anthranilate = 1-(2-carboxyphenylamino)-1-deoxy-D-ribulose 5-phosphate.
Identifier: GO:0004640
Parent terms: is a intramolecular oxidoreductase activity, interconverting aldoses and ketoses
